grik3
Homo sapiens, Harmonizome dataset GeneRIF Biological Term Annotations

glutamate receptor, ionotropic, kainate 3. Glutamate receptors are the predominant excitatory neurotransmitter receptors in the mammalian brain and are activated in a variety of normal neurophysiologic processes. This gene product belongs to the kainate family of glutamate receptors, which are composed of four subunits and function as ligand-activated ion channels. It is not certain if the subunit encoded by this gene is subject to RNA editing as the other 2 family members (GRIK1 and GRIK2). A Ser310Ala polymorphism has been associated with schizophrenia, and there are conflicting reports of its association with the pathogenesis of delirium tremens in alcoholics. [provided by RefSeq, Jul 2008] (NCBI Entrez Gene Database, 2899)

Set type: biological term
Association: gene-biological term associations from literature-supported statements describing functions of genes
Measurement: association by literature curation

Genes (3):
GRIK2, GRIK3, KCNJ9
